Organism: Rattus norvegicus
Source: Rat Genome Database disease ontology annotations
Evidence codes: ISO sequence orthology

Genes annotated directly (1):
- Ccl2 (C-C motif chemokine ligand 2): severity, ISO PMID:9426952

Further genes annotated to more specific terms (4):
Akr1b1, Il1rn, Serpinf1, Thbd

Disease: Acute Anterior Uveitis
Having a sudden onset, sharp rise, and short course of anterior uveitis.
Identifier: DOID:9001606
Synonyms: AAU
Parent terms: is a anterior uveitis; is a Acute Uveitis
Child terms with annotated genes: Endotoxin-Induced Uveitis (5)
